# achalasia

Organism: Rattus norvegicus
Source: Alliance of Genome Resources disease annotations
Evidence codes: IEA electronic annotation

An esophageal disease that is characterized by an inability of the esophagus to move food toward the stomach resulting from the lower esophogeal sphincter not fully relaxing during swallowing.

Associated genes (9):
- Aaas (aladin WD repeat nucleoporin): implicated via orthology, IEA based on AAAS (Hsa)
- Bud13 (BUD13 spliceosome associated protein): implicated via orthology, IEA based on BUD13 (Hsa)
- Lmna (lamin A/C): implicated via orthology, IEA based on Lmna (Mmu)
- Nos1 (nitric oxide synthase 1): implicated via orthology, IEA based on Nos1 (Mmu)
- RT1-B (RT1 class II, locus B): implicated via orthology, IEA based on HLA-DQB1 (Hsa)
- RT1-Ba (RT1 class II, locus Ba): implicated via orthology, IEA based on HLA-DQA1 (Hsa)
- RT1-Bb (RT1 class II, locus Bb): implicated via orthology, IEA based on HLA-DQB1 (Hsa)
- Spry2 (sprouty RTK signaling antagonist 2): implicated via orthology, IEA based on Spry2 (Mmu)
- Vipr1 (vasoactive intestinal peptide receptor 1): implicated via orthology, IEA based on VIPR1 (Hsa)

Further genes annotated to more specific terms (2):
Gmppa, Ndc1

Identifier: DOID:9164
Synonyms: achalasia of cardia; achalasia of esophagus; achalasias; cardiospasm; cardiospasms; esophageal achalasia
Parent terms: is a dyskinesia of esophagus
Child terms with annotated genes: triple-A syndrome (1); neurodevelopmental disorder with achalasia, polyneuropathy, and alacrima (1); Familial Esophageal Achalasia (1)
